Disease: developmental and epileptic encephalopathy 82
Species: Rattus norvegicus
Database: Rat Genome Database disease ontology annotations
Description: A developmental and epileptic encephalopathy characterized by onset of seizures in the first year of life, hypotonia, feeding difficulties, severely impaired intellectual development, and global developmental delay that has material basis in homozygous or compound heterozygous mutation in the GOT2 gene on chromosome 16q21.
Identifier: DOID:0080715
Synonyms: DEE82; deficiency of mitochondrial glutamate oxaloacetate transaminase; early infantile epileptic encephalopathy 82; EIEE82; GOT2 deficiency; GOT2-RELATED CONDITION
Parent terms: is a early infantile epileptic encephalopathy; is a autosomal recessive disease; is a developmental and epileptic encephalopathy
Evidence codes: ISO sequence orthology

Genes annotated directly (1):
- Got2 (glutamic-oxaloacetic transaminase 2): ISO from OMIM; ISO from ClinVar PMID:25741868
